Curated Gene Ontology annotations of one organism
Evidence codes: EXP inferred from experiment; ISS sequence or structural similarity

lipid binding (molecular function, GO:0008289)
- vpu (Protein Vpu): enables, EXP (has input ChEBI:17239) PMID:19804408

host cell plasma membrane (cellular component, GO:0020002)
- env (Envelope glycoprotein gp160): located in, ISS

plasma membrane (cellular component, GO:0005886)
- vpu: is active in, EXP PMID:19804408

clathrin-dependent endocytosis of virus by host cell (biological process, GO:0075512)
- env: involved in, ISS

fusion of virus membrane with host plasma membrane (biological process, GO:0019064)
- env: involved in, ISS

viral protein processing (biological process, GO:0019082)
- env: involved in, ISS

virion attachment to host cell (biological process, GO:0019062)
- env: involved in, ISS

Organism: Human immunodeficiency virus type 1 (SF162 ISOLATE)
